# GTPase-dependent fusogenic activity

Organism: Mus musculus
Source: Gene Ontology annotations
Aspect: molecular function
Evidence codes: IDA direct assay; IEA electronic annotation; IMP mutant phenotype; ISO sequence orthology; ISS sequence or structural similarity

A GTPase activity that mediates the joining of two lipid bilayers to form a single membrane.

Genes annotated directly (5):
- Anxa7 (annexin A7): enables, IMP PMID:10570150; ISO PMID:11994295
- Atl1 (atlastin GTPase 1): enables, ISS; IEA; ISO
- Atl2 (atlastin GTPase 2): enables, ISS; IEA; ISO
- Atl3 (atlastin GTPase 3): enables, ISS; IEA; ISO
- Opa1 (OPA1, mitochondrial dynamin like GTPase): enables, IDA PMID:28636943; ISS; IEA; ISO

Identifier: GO:0140523
Synonyms: membrane fusion GTPase activity
Parent terms: is a GTPase activity; is a fusogenic activity
